PMC6042247-NIHMS966841-supplement-Sup Table 2.xlsx-Gene Sets-FEV FEV
Homo sapiens, Enrichr library Rummagene transcription factors

Study: PMC6042247
Set type: gene sets mined from supplementary tables of open-access papers
Resource: https://rummagene.com/

Genes (57):
GAS1, CCT3, CASP12, CLTC, HSD3B7, KIF2C, HSPA2, IL1R2, ATF3, SORBS1, WNT5A, ATRN, BIK, PRELP, PSAT1, TPD52L1, MATK, TLE1, KLK1, MCM5, DNAJB9, LAMC1, BIRC5, USP18, USP41P,
ATP5F1A, PYGB, KLF6, TNFSF10, ENO1, TNNT1, HIBCH, SYT16, MBP, GSS, SPDEF, MPP1, ICAM1, POLR2I, DDX18, COL3A1, LGMN, ABCC4, NECTIN3, CROT, AURKB, IRF8, DDIT4, DHRS3, LPL,
FURIN, AKT1S1, NPY1R, MAML1, ALOX12B, CD80, AKT3
